GO term: endoplasmic reticulum tubular network formation
Species: Rattus norvegicus
Database: Gene Ontology annotations
Description: The aggregation, arrangement and bonding together of a set of components to form the endoplasmic reticulum (ER) tubular network. The ER tubular network is the ER part that comprises the membranes with high curvature in cross-section.
Identifier: GO:0071787
Synonyms: endoplasmic reticulum tubular network assembly; ER tubular network assembly; ER tubular network formation
Parent terms: is a cellular component assembly; is a endoplasmic reticulum tubular network organization
Aspect: biological process
Evidence codes: IBA biological aspect of ancestor; IEA electronic annotation; ISO sequence orthology; ISS sequence or structural similarity

Genes annotated directly (6):
- Rtn4 (reticulon 4): involved in, ISS; IBA; ISO
- Rtn2 (reticulon 2): involved in, IBA
- Zfyve27 (zinc finger FYVE-type containing 27): involved in, IEA; ISS; IBA; ISO
- Rtn1 (reticulon 1): involved in, IBA
- Rtn3 (reticulon 3): involved in, IBA; ISO
- Arl6ip1 (ARL6 interacting reticulophagy regulator 1): involved in, IBA; ISO
